Gene list: pleckstrin
Organism: Homo sapiens
Source: Harmonizome dataset GeneRIF Biological Term Annotations
Set type: biological term
Association: gene-biological term associations from literature-supported statements describing functions of genes
Measurement: association by literature curation

Genes (61):
- DOK2 (docking protein 2)
- ARF1 (ARF GTPase 1)
- PLCG2 (phospholipase C gamma 2)
- AKT1 (AKT serine/threonine kinase 1)
- PLEKHB2 (pleckstrin homology domain containing B2)
- APBB1IP (amyloid beta precursor protein binding family B member 1 interacting protein)
- RAC1 (Rac family small GTPase 1)
- PLEK2 (pleckstrin 2)
- DNM1 (dynamin 1)
- GTF2E1 (general transcription factor IIE subunit 1)
- LSM4 (LSM4 homolog, U6 small nuclear RNA and mRNA degradation associated)
- BCL3 (BCL3 transcription coactivator)
- CERKL (CERK like autophagy regulator)
- SHARPIN (SHANK associated RH domain interactor)
- TRIO (trio Rho guanine nucleotide exchange factor)
- RHOA (ras homolog family member A)
- GNAQ (G protein subunit alpha q)
- PLEKHA3 (pleckstrin homology domain containing A3)
- CLNS1A (chloride nucleotide-sensitive channel 1A)
- CALM1 (calmodulin 1)
- IRS3P (insulin receptor substrate 3, pseudogene)
- PTEN (phosphatase and tensin homolog)
- MCF2 (MCF.2 cell line derived transforming sequence)
- DOK1 (docking protein 1)
- TP53 (tumor protein p53)
- AKAP13 (A-kinase anchoring protein 13)
- ADAP1 (ArfGAP with dual PH domains 1)
- PHLDA2 (pleckstrin homology like domain family A member 2)
- ARHGEF25 (Rho guanine nucleotide exchange factor 25)
- MCF2L (MCF.2 cell line derived transforming sequence like)
- RASGRF2 (Ras protein specific guanine nucleotide releasing factor 2)
- GTF2H4 (general transcription factor IIH subunit 4)
- PDPK1 (3-phosphoinositide dependent protein kinase 1)
- SOS1 (SOS Ras/Rac guanine nucleotide exchange factor 1)
- PLEKHG2 (pleckstrin homology and RhoGEF domain containing G2)
- ACP5 (acid phosphatase 5, tartrate resistant)
- PSD (pleckstrin and Sec7 domain containing)
- PLEK (pleckstrin)
- ACAP2 (ArfGAP with coiled-coil, ankyrin repeat and PH domains 2)
- SH2B3 (SH2B adaptor protein 3)
- FERMT3 (FERM domain containing kindlin 3)
- TP63 (tumor protein p63)
- PREX2 (phosphatidylinositol-3,4,5-trisphosphate dependent Rac exchange factor 2)
- PLEKHG5 (pleckstrin homology and RhoGEF domain containing G5)
- CERK (ceramide kinase)
- ACAP1 (ArfGAP with coiled-coil, ankyrin repeat and PH domains 1)
- CERT1 (ceramide transporter 1)
- PLCG1 (phospholipase C gamma 1)
- ALS2 (alsin Rho guanine nucleotide exchange factor ALS2)
- GTF2H1 (general transcription factor IIH subunit 1)
- PLCH1 (phospholipase C eta 1)
- MYO1G (myosin IG)
- RASGRF1 (Ras protein specific guanine nucleotide releasing factor 1)
- PLEKHM1 (pleckstrin homology and RUN domain containing M1)
- DNM2 (dynamin 2)
- VAV2 (vav guanine nucleotide exchange factor 2)
- PLCD1 (phospholipase C delta 1)
- MAPKAP1 (MAPK associated protein 1)
- INPP5D (inositol polyphosphate-5-phosphatase D)
- IKBKE (inhibitor of nuclear factor kappa B kinase subunit epsilon)
- PLCB2 (phospholipase C beta 2)
